# AG-13958

Organism: Homo sapiens
Source: Probes & Drugs

Targets (4):
- FGFR1 (fibroblast growth factor receptor 1): biochemical pActivity 7.1
- FLT1 (fms related receptor tyrosine kinase 1): inhibitor; drug target
- FLT4 (fms related receptor tyrosine kinase 4): inhibitor; drug target
- KDR (kinase insert domain receptor): biochemical pActivity 10.4
